Oxamic Acid
Homo sapiens, Probes & Drugs

Targets (7):
- LDHA (lactate dehydrogenase A): biochemical pActivity 4.24; cellular pActivity 4.78
- BLM (BLM RecQ like helicase): biochemical pActivity 8.55
- LDHC (lactate dehydrogenase C): biochemical pActivity 4.52
- MEN1 (menin 1): biochemical pActivity 4.4
- ABAT (4-aminobutyrate aminotransferase): inhibitor
- KMT2A (lysine methyltransferase 2A): biochemical pActivity 4.4
- LDHB (lactate dehydrogenase B): biochemical pActivity 4.03; cellular pActivity 4.47
